Disease: immunodeficiency 51
Species: Rattus norvegicus
Database: Alliance of Genome Resources disease annotations
Description: A primary immunodeficiency disease characterized by onset of chronic mucocutaneous candidiasis in the first years of life and lack of cellular responses to stimulation with certain IL17 isoforms that has material basis in homozygous or compound heterozygous mutation in the IL17RA gene on chromosome 22q11.1.
Identifier: DOID:0111996
Synonyms: CANDF5; familial candidiasis 5; IMD51
Parent terms: is a autosomal recessive disease; is a chronic mucocutaneous candidiasis; is a primary immunodeficiency disease
Evidence codes: IEA electronic annotation

Associated genes (1):
- Il17ra (interleukin 17 receptor A): implicated via orthology, IEA based on IL17RA (Hsa)
